# PPP1CC

Organism: Homo sapiens
Source: Harmonizome dataset MSigDB Cancer Gene Co-expression Modules
Set type: co-expressed gene
Association: gene-gene associations by co-expression of genes across collections of microarray samples
Measurement: gene expression by microarray or RNA-seq

protein phosphatase 1, catalytic subunit, gamma isozyme. The protein encoded by this gene belongs to the protein phosphatase family, PP1 subfamily. PP1 is an ubiquitous serine/threonine phosphatase that regulates many cellular processes, including cell division. It is expressed in mammalian cells as three closely related isoforms, alpha, beta/delta and gamma, which have distinct localization patterns. This gene encodes the gamma isozyme. Alternatively spliced transcript variants encoding different isoforms have been found for this gene. [provided by RefSeq, Oct 2011] (NCBI Entrez Gene Database, 5501)

Genes (206):
AASDHPPT, ABCB7, ACTG1, AFG3L2, AK2, AKR7A2, ANAPC5, ANP32A, APEX1, ASXL1, ATP5F1A, ATP5F1B, ATP5MC3, ATP5PB, ATP5PO, ATXN10, BAZ1B, BRD8, BUB1, BUB3, CAPZA1, CBFB, CBR4, CCT4, CCT5,
CCT7, CCT8, CDC16, CFL1, CHAF1A, CLPP, CS, CSNK2B, DCTD, DDX19B, DDX21, DEAF1, DGUOK, DKC1, DNAJC9, DNMT1, DUT, EDC4, EEF2, EIF1AX, EIF3F, EIF3I, EIF4EBP2, EIF4G2, ELOVL5,
EPRS1, ERH, ERP29, ESD, ESPL1, FH, G3BP2, GARS1, GNB1, GNG5, GOT2, GPN1, GTF2A2, H2AZ1, HADH, HCFC1, HDAC1, HDAC2, HDDC2, HMGN1, HNRNPD, HNRNPM, HNRNPR, HNRNPU, IARS1,
IFRD1, IK, ILF2, IMMT, IMPDH2, IPO5, IPO7, KHDRBS1, KHSRP, KIFC1, LBR, LMNB2, LRPPRC, LSM2, MAPRE1, MCM2, MCM3, MCM6, MDC1, MLEC, MRPS27, MTREX, MYCBP2, NACA, NAE1,
NAP1L1, NASP, NDUFA12, NDUFC1, NDUFV1, NNT, NONO, NPM1, NPM3, NSD2, NUCLEOLIN, NUDC, NUDT1, PABPC4, PAICS, PDIA6, PMEL, POLG, POM121, PPIA, PPIE, PPM1G, PPP1CC, PPP1R8, PPT1,
PRKDC, PRMT1, PRPF8, PRPS2, PSMA1, PSMA5, PTDSS1, PTGES3, PTTG1, PWP1, R3HDM1, RAD23A, RBBP4, RFC4, RMND5A, RNF44, RO60, RPIA, RPP30, RRM1, RUVBL2, SAFB, SDHB, SEC63, SERBP1,
SET, SF3A3, SHMT2, SLBP, SLC25A3, SLC35E2A, SMARCC1, SMC3, SNRNP200, SNRPA, SNRPD3, SREBF2, SRP72, SRPK1, SRRM1, SRSF1, SRSF4, SRSF9, SSBP1, SSRP1, STK24, STMN1, SUMO2, TARS1, TBCB,
TCEA1, TCP1, TFDP1, TGDS, TNPO3, TOMM70, TPR, TRA2B, TREX2, TUBA3C, TUBA3E, TUFM, TYMS, UBE2D2, UBE2S, UPF3A, UQCRC1, USP1, VBP1, VDAC1, VDAC2, VDAC3, XPO1, XPO7, XPOT,
XRCC5, YARS1, YWHAQ, ZBTB35, ZNHIT3, ZWINT

Link: http://www.broadinstitute.org/gsea/msigdb/cards/MORF_PPP1CC
